Organism: Homo sapiens
Source: GeneSigDB
Tissue: Lymphoma
Study organism: Human
Platform: affy_HuGeneFL
Source paper: PMID 12594241, Table21

Genes (98):
ACTB, ADRA2B, ALDH18A1, ALDH2, ALOX5, ALOX5AP, ATP5MC1, BATF, BTN3A1, C4A, C7, CCL19, CCN2, CCT8, CD22, CD27, CD6, CD7, CDA, CDC20, CDH15, CHI3L1, CLU, COL14A1, CTBP1,
CXCR5, DGKA, ENPP2, FXYD2, FYB1, GAPDH, GCK, GPR3, GSN, GZMK, H19, HIC1, HMGN1, HMGN3, HMOX1, HTR3A, ICAM3, IER2, IFNGR1, IGFBP3, IGFBP5, IGHE, IGHM, IL23A, IRF4,
IRF8, ITPKB, ITPR3, LEPR, LGALS2, LIMK2, LMNB1, LSP1, LTB, MAL, MAN2B1, MEF2B, MGP, MMP9, NNMT, NOTCH3, NUCB1, PABPC1, PAX6, PDCD1, PDE4B, PDIA6, PSMB8, PSME2, PTPRCAP,
RGS3, SCN4A, SELPLG, SEMA4D, SF3A3, SGK1, SLC25A5, SLC3A2, SMARCA2, SREBF1, SRM, STAT1, TAGLN2, TAP1, TCF7, TCL1A, TIMP2, TNIP1, TUBB, TXNIP, UBE2C, UBE2V1, ZFP36L2

Signature: Lymphoma_deVos03_104genes
Table 2. Classification of differentially expressed genes in matched samples of transformed B-cell lymphomas before and after transformation to a high-grade NHL
